# hemolymph coagulation

Organism: Drosophila melanogaster
Source: Gene Ontology annotations
Aspect: biological process
Evidence codes: IDA direct assay; IMP mutant phenotype; ISS sequence or structural similarity

Any process in which factors in the hemolymph (the invertebrate equivalent of vertebrate blood and lymph) precipitate into insoluble clots in order to prevent loss of body fluid, and at the same time prevent the movement of microbes. Hemolymph coagulation is also part of the invertebrate humoral immune response.

Genes annotated directly (8):
- CG42259 (uncharacterized protein): involved in, ISS
- Eig71Ee (Ecdysone-induced gene 71Ee): involved in, IDA PMID:15544943; IMP PMID:18222466
- fon (fondue): involved in, IDA PMID:16690050; IMP PMID:16690050; IMP PMID:18222466
- Glt (Glutactin): involved in, IDA PMID:30974174
- Hml (Hemolectin): involved in, IMP PMID:15062105
- PPO1 (Prophenoloxidase 1): involved in, IMP PMID:11784101; IMP PMID:30974174
- PPO2 (Prophenoloxidase 2): involved in, IDA PMID:30974174
- Tg (Transglutaminase): involved in, IMP PMID:18222466; IDA PMID:30974174

Identifier: GO:0042381
Synonyms: hemolymph clotting
Parent terms: is a humoral immune response; is a hemostasis; is a innate immune response; is a coagulation; part of wound healing
